Organism: Mus musculus
Source: miEAA, GO Annotations indirect mature

microRNAs (51):
- mmu-miR-10a-5p
- mmu-miR-10b-5p
- mmu-miR-1194
- mmu-miR-1195
- mmu-miR-1199-5p
- mmu-miR-124-5p
- mmu-miR-136-5p
- mmu-miR-149-5p
- mmu-miR-15a-5p
- mmu-miR-17-5p
- mmu-miR-181a-5p
- mmu-miR-190a-5p
- mmu-miR-1954
- mmu-miR-19b-3p
- mmu-miR-204-5p
- mmu-miR-205-5p
- mmu-miR-218-5p
- mmu-miR-223-3p
- mmu-miR-24-3p
- mmu-miR-26a-5p
- mmu-miR-298-5p
- mmu-miR-301b-3p
- mmu-miR-3089-5p
- mmu-miR-30e-5p
- mmu-miR-324-3p
- mmu-miR-339-5p
- mmu-miR-340-5p
- mmu-miR-343
- mmu-miR-344d-3p
- mmu-miR-344e-3p
- mmu-miR-3473c
- mmu-miR-410-3p
- mmu-miR-425-5p
- mmu-miR-466f-3p
- mmu-miR-466l-3p
- mmu-miR-466q
- mmu-miR-467f
- mmu-miR-491-5p
- mmu-miR-5106
- mmu-miR-541-5p
- mmu-miR-665-3p
- mmu-miR-669c-3p
- mmu-miR-680
- mmu-miR-6902-3p
- mmu-miR-7008-3p
- mmu-miR-7026-3p
- mmu-miR-706
- mmu-miR-709
- mmu-miR-712-5p
- mmu-miR-758-3p
- mmu-miR-7b-5p

microRNA set: neuronal action potential propagation (GO:0019227)
